Organism: Homo sapiens
Source: DSigDB
Evidence: PubChem bioassay activity

Targets (3):
- PLCG1 (phospholipase C gamma 1)
- ABCB6 (ATP binding cassette subfamily B member 6 (LAN blood group))
- CHRM4 (cholinergic receptor muscarinic 4)

Compound: cinoxacin
